Organism: Homo sapiens
Source: ChEA3 tissue library, lymphatic
Content: genes co-expressed with the factor in samples of this tissue

Co-expressed genes (300):
SMG1 DOCK8 ZNF493 ARID1A DDX17 TTC34 ARID1B LRRC37A4P RPAP2 SCAF11 ASH1L TUT4 INO80D RICTOR SPG11 ATM TNRC6B DDHD1 TCEANC2 HTN3 ZNF207 MED28 SZT2 KANSL1 USF3
VPS13B ZNF37BP RBM33 KMT2C USP34 ATF7IP DIDO1 LNPEP PHC3 GVINP1 HECTD4 MBD5 ANKRD44 KDM4C MYCBP2 MON2 KMT2D DDX6 VPS13C CTB-133G6.1 ZSCAN30 PHIP CENPC ATP9B RESF1
MIPOL1 ZNF506 MDM4 ZFC3H1 TRANK1 TRRAP ZNF814 RHD BIRC6 SMAD2 KDM5A NIPBL ZNF141 SETX ATP10B NCOR1 NRDE2 PNISR TYW5 SLC16A7 CHD9 DOCK10 ZNF233 NOPCHAP1 CARF
ZNF621 POU5F2 CYB5R5 MTRFR CFLAR BOD1L1 RAD51D PAG1 BCOR DPY19L2P2 MPV17L ZNF708 XRN1 NKTR ORC4 ZNF417 WDPCP ZNF551 DENND4A MYLK3 BRD10 SHPRH LINC02898 AGO3 BLOC1S6
CYSLTR1 NSD1 CHD2 VPS13D BPTF ZNF782 N4BP2L2 ZBTB37 POU2F1 TRPM7 DOCK2 RP11-124L9.2 ITSN2 CDK13 ZNF549 ALPK1 ANKRD12 GADL1 DMTF1 SRRM2 PDS5B RP11-10O17.1 TTN SMG1P1 TLR1
DOCK11 AKAP13 SYNRG DGKE RFX3 ZNF740 ZBTB20 ZNF776 PIKFYVE OLA1P3 FRK ACOT11 ZNF160 ALG11 SMG1P3 ZNF431 UBR4 EP300 HELB CYB5R4 SHISA9 PCDHA4 CNTRL CDK12 CEP85L
NCBP3 ERVW-1 TBC1D8B ZNF594 ZNF780B RALGPS1 ZNF445 ZNF26 TET3 KIAA2012 KPNA5 PSD4 CCDC141 AP000769.1 RP11-34E5.4 SLC35E3 IKZF3 CCDC144A TLE3 NPIPB9 PLXNC1 RP11-307A17.2 MKLN1 CREBBP NCOA3
RP11-274B21.1 ZBTB25 USP15 AK9 SMG1P4 PRPF8 KMT2A ZNF66 UTY GPALPP1 LYST SFT2D2 CHP2 TMEM182 HNRNPA1P54 LRCH3 ZC3H11D KRT18P57 IREB2 DOP1A RP11-346E8.1 RREB1 WDFY2 ZNF471 ZNF264
TTC7A PPP5D1P CLN5 ZNF519 ZNF33A SMCHD1 FRYL PI4KA INPP5D ZNF236 LRRC37A2 TRIM38 ZNF507 ZNF646 BAZ2A CEP135 S100PBP ARL17A ITPR1 FAM228B C4orf36 LRIG2 ADAMTSL3 FAM241A MED13L
KCNV1 ASTN2 ZNF793 UBXN7 AMPD3 INTU EPG5 SECISBP2 PRR14L SP110 ZNF407 EP400 ZNF43 C2CD3 PARP14 KIAA1328 RIPOR2 NHLRC2 ARAP2 FAM53B PDE6A ARL17B MORC4 CEP350 RSKR
PRP4K ZNF587 UNKL RNF213 RBM12B TLR6 CCDC30 LPIN1 NPIPB4 ZNF37A SP4 SMARCC2 VCPIP1 KRABD5 DENND3 ANKRD36 TRIM22 TMC2 TRDMT1 EYS AKAP11 LINGO3 ZNF670-ZNF695 SF3B1 L3MBTL1
ZDHHC15 AP000347.2 CTD-2245F17.3 TMEM154 ZFP3 ZNF791 ASXL2 TMEM131 RP11-10L12.2 MGA ZNF585B ZNF573 BRWD3 ATRX AP5M1 ZSCAN12 JMJD1C TMEM45A SPDYE16 UBAP1L AKNA OGT ZNF382 RP11-455G16.1 ACSF3

Transcription factor: SON (SON DNA and RNA binding protein)
